Organism: Aspergillus nidulans FGSC A4
Source: Gene Ontology annotations
Aspect: molecular function
Evidence codes: IBA biological aspect of ancestor; IEA electronic annotation

Genes annotated directly (3):
- ANIA_00266 (NCBP3 domain-containing protein): enables, IBA
- ANIA_06142 (nuclear cap-binding protein subunit CBC2): enables, IEA
- ANIA_06507 (NCBP1 family protein): enables, IBA; IEA

Further genes annotated to more specific terms (5):
- AN7540
- ANIA_08191 (eukaryotic translation initiation factor 4E)
- ANIA_07492 (putative mRNA decapping hydrolase)
- ANIA_01080 (eukaryotic translation initiation factor 4E)
- ANIA_03411 (eukaryotic translation initiation factor 4E)

GO term: RNA cap binding
Binding to a 7-methylguanosine (m7G) group or derivative located at the 5' end of an RNA molecule.
Identifier: GO:0000339
Parent terms: is a RNA binding
Child terms with annotated genes: RNA 7-methylguanosine cap binding (6); mRNA cap binding (1)
